Disease: bilirubin metabolic disorder
Species: Caenorhabditis elegans
Database: Alliance of Genome Resources disease annotations
Description: An inherited metabolic disorder that involves elevated levels of bilirubin resulting from disruption of bilirubin metabolism.
Identifier: DOID:2741
Synonyms: bilirubinemia; bilirubinemias; hyperbilirubinaemia; hyperbilirubinemia; hyperbilirubinemias
Parent terms: is a inherited metabolic disorder; is a Pathologic Processes
Child terms with annotated genes: Gilbert syndrome (8); Crigler-Najjar syndrome (37); Neonatal Hyperbilirubinemia (8); Jaundice (17); Hereditary Hyperbilirubinemia (44)
Evidence codes: IEA electronic annotation

Associated genes (50):
- ced-9 (Apoptosis regulator ced-9): marker via orthology, IEA based on Bcl2 (Rno)
- F21G4.1 (Solute carrier organic anion transporter family member): implicated via orthology, IEA based on SLCO1B1 (Hsa), SLCO1B3 (Hsa), Slco1b2 (Rno)
- F47E1.2 (Solute carrier organic anion transporter family member): implicated via orthology, IEA based on Slco1b2 (Rno)
- F47E1.4 (Solute carrier organic anion transporter family member): implicated via orthology, IEA based on Slco1b2 (Rno)
- glb-14 (Globin domain-containing protein): implicated via orthology, IEA based on HBB (Hsa)
- glb-34 (Globin domain-containing protein): implicated via orthology, IEA based on HBB (Hsa)
- gspd-1 (Glucose-6-phosphate 1-dehydrogenase): implicated via orthology, IEA based on G6PD (Hsa)
- mrp-1 (ABC-type glutathione-S-conjugate transporter): implicated via orthology, IEA based on ABCC2 (Hsa), Abcc2 (Rno) | marker via orthology, IEA based on Abcc2 (Rno), Abcc3 (Rno)
- mrp-2 (ABC-type glutathione-S-conjugate transporter): marker via orthology, IEA based on Abcc2 (Rno), Abcc3 (Rno) | implicated via orthology, IEA based on ABCC2 (Hsa), Abcc2 (Rno)
- mrp-7 (Multidrug resistance protein mrp-7): marker via orthology, IEA based on Abcc2 (Rno) | implicated via orthology, IEA based on ABCC2 (Hsa), Abcc2 (Rno)
- sod-2 (Superoxide dismutase): implicated via orthology, IEA based on SOD2 (Hsa)
- sod-3 (Superoxide dismutase): implicated via orthology, IEA based on SOD2 (Hsa)
- ugt-10 (glucuronosyltransferase): implicated via orthology, IEA based on Ugt1a1 (Rno)
- ugt-12 (glucuronosyltransferase): implicated via orthology, IEA based on Ugt1a1 (Rno)
- ugt-13 (glucuronosyltransferase): implicated via orthology, IEA based on Ugt1a1 (Rno)
- ugt-15 (UDP-glucuronosyltransferase): implicated via orthology, IEA based on Ugt1a1 (Rno)
- ugt-16 (UDP-glucuronosyltransferase): implicated via orthology, IEA based on Ugt1a1 (Rno)
- ugt-17 (glucuronosyltransferase): implicated via orthology, IEA based on Ugt1a1 (Rno)
- ugt-18 (UDP-glucuronosyltransferase): implicated via orthology, IEA based on Ugt1a1 (Rno)
- ugt-19 (glucuronosyltransferase): implicated via orthology, IEA based on Ugt1a1 (Rno)
- ugt-20 (glucuronosyltransferase): implicated via orthology, IEA based on Ugt1a1 (Rno)
- ugt-21 (UDP-glucuronosyltransferase): implicated via orthology, IEA based on Ugt1a1 (Rno)
- ugt-22 (UDP-glucuronosyltransferase): implicated via orthology, IEA based on Ugt1a1 (Rno)
- ugt-23 (UDP-glucuronosyltransferase): implicated via orthology, IEA based on Ugt1a1 (Rno)
- ugt-25 (UDP-glucuronosyltransferase): implicated via orthology, IEA based on Ugt1a1 (Rno)
- ugt-26 (UDP-glucuronosyltransferase): implicated via orthology, IEA based on Ugt1a1 (Rno)
- ugt-27 (UDP-glucuronosyltransferase): implicated via orthology, IEA based on Ugt1a1 (Rno)
- ugt-29 (glucuronosyltransferase): implicated via orthology, IEA based on Ugt1a1 (Rno)
- ugt-32 (glucuronosyltransferase): implicated via orthology, IEA based on Ugt1a1 (Rno)
- ugt-34 (glucuronosyltransferase): implicated via orthology, IEA based on Ugt1a1 (Rno)
- ugt-37 (glucuronosyltransferase): implicated via orthology, IEA based on UGT1A1 (Hsa)
- ugt-39 (glucuronosyltransferase): implicated via orthology, IEA based on UGT1A1 (Hsa)
- ugt-40 (glucuronosyltransferase): implicated via orthology, IEA based on UGT1A1 (Hsa)
- ugt-41 (glucuronosyltransferase): implicated via orthology, IEA based on UGT1A1 (Hsa)
- ugt-42 (glucuronosyltransferase): implicated via orthology, IEA based on UGT1A1 (Hsa)
- ugt-44 (glucuronosyltransferase): implicated via orthology, IEA based on Ugt1a1 (Rno)
- ugt-45 (glucuronosyltransferase): implicated via orthology, IEA based on Ugt1a1 (Rno)
- ugt-46 (Putative UDP-glucuronosyltransferase ugt-46;glucuronosyltransferase): implicated via orthology, IEA based on Ugt1a1 (Rno)
- ugt-47 (Putative UDP-glucuronosyltransferase ugt-47): implicated via orthology, IEA based on Ugt1a1 (Rno)
- ugt-48 (Putative UDP-glucuronosyltransferase ugt-48): implicated via orthology, IEA based on Ugt1a1 (Rno)
- ugt-49 (UDP-glucuronosyltransferase): implicated via orthology, IEA based on Ugt1a1 (Rno)
- ugt-50 (Putative UDP-glucuronosyltransferase ugt-50;UDP-glucuronosyltransferase;glucuronosyltransferase): implicated via orthology, IEA based on Ugt1a1 (Rno)
- ugt-52 (glucuronosyltransferase): implicated via orthology, IEA based on UGT1A1 (Hsa)
- ugt-61 (UDP-glucuronosyltransferase): implicated via orthology, IEA based on UGT1A1 (Hsa); IEA based on UGT1A1 (Hsa), Ugt1a1 (Rno)
- ugt-62 (UDP-glucuronosyltransferase): implicated via orthology, IEA based on UGT1A1 (Hsa); IEA based on UGT1A1 (Hsa), Ugt1a1 (Rno)
- ugt-66 (UDP-glucuronosyltransferase): implicated via orthology, IEA based on Ugt1a1 (Rno)
- ugt-67 (glucuronosyltransferase): implicated via orthology, IEA based on Ugt1a1 (Rno)
- ugt-7 (glucuronosyltransferase): implicated via orthology, IEA based on Ugt1a1 (Rno)
- ugt-8 (glucuronosyltransferase): implicated via orthology, IEA based on Ugt1a1 (Rno)
- Y32F6B.1 (Solute carrier organic anion transporter family member): implicated via orthology, IEA based on SLCO1B3 (Hsa), Slco1b2 (Rno)

Further genes annotated to more specific terms (18):
abts-1, abts-2, abts-3, abts-4, add-1, add-2, C05C9.1, C06E8.5, C32F10.8, erm-1, F01G10.10, hmg-1.2, pcn-1, spc-1, T19C3.5, unc-44, unc-70, vps-33.2
